# PMC4641525-NIHMS708320-supplement-Supplementary Table 3.xlsx-DE signatures-CA 3Hrs DOWN

Organism: Homo sapiens
Source: Enrichr library Rummagene signatures
Set type: gene sets mined from supplementary tables of open-access papers
Resource: https://rummagene.com/

Labelled down (57):
- ARHGAP42 (Rho GTPase activating protein 42)
- ARHGAP5 (Rho GTPase activating protein 5)
- ARID1B (AT-rich interaction domain 1B)
- ARPC1A (actin related protein 2/3 complex subunit 1A)
- ATF5 (activating transcription factor 5)
- ATP1B1 (ATPase Na+/K+ transporting subunit beta 1)
- CC2D1A (coiled-coil and C2 domain containing 1A)
- CCNE2 (cyclin E2)
- CD24 (CD24 molecule)
- COG3 (component of oligomeric golgi complex 3)
- CXCR2 (C-X-C motif chemokine receptor 2)
- CYP1B1 (cytochrome P450 family 1 subfamily B member 1)
- DISP1 (dispatched RND transporter family member 1)
- DNAAF11 (dynein axonemal assembly factor 11)
- DNAI3 (dynein axonemal intermediate chain 3)
- EGR1 (early growth response 1)
- ERC1 (ELKS/RAB6-interacting/CAST family member 1)
- ERRFI1 (ERBB receptor feedback inhibitor 1)
- ETS1 (ETS proto-oncogene 1, transcription factor)
- FGFR3 (fibroblast growth factor receptor 3)
- FMNL3 (formin like 3)
- GEN1 (GEN1 structure-specific endonuclease)
- H1-10 (H1.10 linker histone)
- HEXIM1 (HEXIM P-TEFb complex subunit 1)
- IFIT2 (interferon induced protein with tetratricopeptide repeats 2)
- ING5 (inhibitor of growth family member 5)
- INTS6 (integrator complex subunit 6)
- KAT2B (lysine acetyltransferase 2B)
- MAP3K8 (mitogen-activated protein kinase kinase kinase 8)
- MEPCE (methylphosphate capping enzyme)
- MSRB2 (methionine sulfoxide reductase B2)
- MSS51 (MSS51 mitochondrial translational activator)
- MYBL1 (MYB proto-oncogene like 1)
- NHEJ1 (non-homologous end joining factor 1)
- NRF1 (nuclear respiratory factor 1)
- PAPOLG (poly(A) polymerase gamma)
- PIP4P2 (phosphatidylinositol-4,5-bisphosphate 4-phosphatase 2)
- PPP1R10 (protein phosphatase 1 regulatory subunit 10)
- PPP1R12B (protein phosphatase 1 regulatory subunit 12B)
- PRPF40A (pre-mRNA processing factor 40A)
- PTEN (phosphatase and tensin homolog)
- PTGS2 (prostaglandin-endoperoxide synthase 2)
- RBBP6 (RB binding protein 6, ubiquitin ligase)
- RRM2 (ribonucleotide reductase regulatory subunit M2)
- SERTAD1 (SERTA domain containing 1)
- SMAD4 (SMAD family member 4)
- SRSF1 (serine and arginine rich splicing factor 1)
- TBC1D22B (TBC1 domain family member 22B)
- TOGARAM1 (TOG array regulator of axonemal microtubules 1)
- TPD52 (tumor protein D52)
- TSC22D1 (TSC22 domain family member 1)
- TXNIP (thioredoxin interacting protein)
- UBA6 (ubiquitin like modifier activating enzyme 6)
- UBR2 (ubiquitin protein ligase E3 component n-recognin 2)
- UBTF (upstream binding transcription factor)
- WWOX (WW domain containing oxidoreductase)
- ZNF467 (zinc finger protein 467)

Study: PMC4641525
